DUXAP8 (double homeobox A pseudogene 8)
Homo sapiens, LncTarD

Positively regulated targets (10):
- IGF1R (insulin like growth factor 1 receptor): Hepatocellular carcinoma, ceRNA(miR-9-3p), tumorigenesis(+); PMID 34781141
- BUB1 (BUB1 mitotic checkpoint serine/threonine kinase): Hepatocellular carcinoma, ceRNA(miR-490-5p), cell proliferation(+); PMID 32849765
- SAPCD2 (suppressor APC domain containing 2): Triple-negative breast cancer, ceRNA(miR-29a-3p), cell growth(+); PMID 33683171
- LDHA (lactate dehydrogenase A): Non-small cell lung cancer, ceRNA(miR-409-3p), cell metastasis(+);cell viability(+);glycolysis(+); PMID 32801745
- NUPR1 (nuclear protein 1, transcriptional regulator): Melanoma, ceRNA(miR-3182), cell proliferation(+);cell migration(+);cell invasion(+); PMID 33981357
- PDK2 (pyruvate dehydrogenase kinase 2): Hepatocellular carcinoma, ceRNA(miR-422a), cell proliferation(+);cell migration(+);cell invasion(+);epithelial to mesenchymal transition(+); PMID 32022476
- RAB14 (RAB14, member RAS oncogene family): Colorectal cancer, ceRNA(miR-577), cell proliferation(+);cell migration(+);cell invasion(+);apoptosis process(-); PMID 31364111
- YAP1 (Yes1 associated transcriptional regulator): Ovarian cancer, ceRNA(miR-590-5p), cell proliferation(+);apoptosis process(-); PMID 32749665
- ZNF277 (zinc finger protein 277): Colorectal cancer, ceRNA(miR-519b), cell proliferation(+);apoptosis process(-); PMID 34511937
- HK2 (hexokinase 2): Non-small cell lung cancer, ceRNA(miR-409-3p), cell metastasis(+);cell viability(+);glycolysis(+); PMID 32801745

Negatively regulated targets (5):
- KLF2 (KLF transcription factor 2): Pancreatic cancer, histone modification, cell proliferation(+);cell growth(+); Hepatocellular carcinoma, transcriptional regulation, cell growth(+);cell proliferation(+);colony formation(+); PMID 30367681, 31571902
- miR-26b-5p: Lung adenocarcinoma, sponge, cell proliferation(+);apoptosis process(-); PMID 33269379
- CDKN1A (cyclin dependent kinase inhibitor 1A): Pancreatic cancer, histone modification, cell proliferation(+);cell growth(+); PMID 30367681
- RHOB (ras homolog family member B): Non-small cell lung cancer, histone modification, cell proliferation(+);cell migration(+);cell invasion(+); PMID 28131418
- EGR1 (early growth response 1): Non-small cell lung cancer, histone modification, cell proliferation(+);cell migration(+);cell invasion(+); PMID 28131418

Targets, other relation (2):
- EZH2 (enhancer of zeste 2 polycomb repressive complex 2 subunit): Pancreatic cancer, interact with protein, cell proliferation(+);cell growth(+); Non-small cell lung cancer, interact with protein, cell proliferation(+);cell migration(+);cell invasion(+); PMID 30367681, 28131418
- KDM1A (lysine demethylase 1A): Pancreatic cancer, interact with protein, cell proliferation(+);cell growth(+); Non-small cell lung cancer, interact with protein, cell proliferation(+);cell migration(+);cell invasion(+); PMID 30367681, 28131418
